Organism: Mus musculus
Source: miEAA, miRWalk GO mature

microRNAs (16):
mmu-miR-298-5p, mmu-mir-483, mmu-miR-125b-5p, mmu-miR-128-3p, mmu-miR-26a-5p, mmu-let-7e, mmu-miR-223-3p, mmu-miR-142a-3p, mmu-miR-136-5p, mmu-miR-27b-3p, mmu-miR-149-5p, mmu-miR-351-5p, mmu-miR-124-3p, mmu-let-7e-5p, mmu-miR-17-5p, mmu-miR-425-5p

microRNA set: GO0032722 positive regulation of chemokine production
